Organism: Sus scrofa
Source: Gene Ontology annotations
Aspect: cellular component
Evidence codes: IEA electronic annotation

Genes annotated directly (1):
- SERPINA5 (serpin family A member 5): part of, IEA

GO term: protein C inhibitor-thrombin complex
A heterodimeric protein complex that contains protein C inhibitor (SERPINA5) and thrombin (F2); formation of the complex inhibits the serine protease activity of thrombin.
Identifier: GO:0036028
Synonyms: PCI-thrombin complex; plasma serine protease inhibitor-thrombin complex; protein C inhibitor-coagulation factor II complex; protein C inhibitor-F2 complex; serpin A5-thrombin complex; SERPINA5-thrombin complex
Parent terms: is a serine protease inhibitor complex
